Organism: Homo sapiens
Source: miEAA, miRTarBase mature

microRNAs (14):
hsa-miR-324-3p, hsa-miR-6793-3p, hsa-miR-5699-5p, hsa-miR-4727-5p, hsa-miR-6738-3p, hsa-miR-8485, hsa-miR-1913, hsa-miR-8064, hsa-miR-4758-3p, hsa-miR-3189-5p, hsa-miR-18a-3p, hsa-miR-5001-3p, hsa-miR-210-3p, hsa-miR-1237-3p

microRNA set: MDGA1
